Organism: Homo sapiens
Source: ChEA3 tissue library, prostate
Content: genes co-expressed with the factor in samples of this tissue

Co-expressed genes (300):
ZFP36, FOSB, NR4A1, EGR1, HIC1, FOS, EGR3, JUNB, BTG2, DUSP1, CRISPLD2, RHOB, SOCS3, COL4A4, SYNPO2, BOC, SLC2A3, ZNF331, TNS1, NR4A3, PTGIS, COL4A3, COL14A1, JUND, CSRNP1,
FOSL2, NR4A2, PCSK7, NHSL2, SYNE1, PLEKHG2, SORBS1, GPRASP1, DMD, JUN, MEIS1, TRANK1, CACNA1C, CD93, PER1, STARD9, SETBP1, CSRP1, PPP1R12B, MYO15B, MYLK, ATF3, AKNA, LDB3, GADD45B,
SMG6, AC009060.1, RBPMS, PER2, DLC1, MYOCD, PALLD, EGR2, ACACB, PLCL1, SLC8A1, KLF9, PIEZO2, SMTN, IRAG1, RASD1, CGNL1, MIDEAS, BNC2, CNN1, FAT4, SPEG, ADAMTS4, ITIH5, ABCA8,
CRY2, ARID5A, PDE5A, PDLIM3, ITGA1, NFASC, CFLAR, MYH11, ADCY5, MYO1F, JPH2, ADAM33, SYTL4, TCF7, TPCN2, TTLL3, METTL21A, EHBP1L1, AOPEP, ZEB2, GTF2IRD2, CCDC80, ZNF423, ARID1B, PLEKHO2,
RASSF2, KIAA1755, RP11-452D2.2, SORBS2, SVIL, TNXB, ADRA1A, KLHL29, FILIP1L, TPM1, PHLDB1, PBX1, NKD1, SHROOM4, MEF2D, AC010970.2, DAAM2, RASGEF1B, PREX2, TACC1, ENOSF1, MSRB3, SLC27A1, TAGLN, SNRNP70,
LARGE1, ELN, GLB1L3, CCN2, PNPLA7, COL27A1, PDZRN3, LTBP3, AP000347.2, LAMA4, SLIT2, ATXN1, EZH1, PARVA, SCN7A, LENG8, PLEKHM1P1, MPDZ, ARMCX4, LDLRAD4, CIITA, ZNF875, RP11-188C12.2, LTBP4, HDAC4,
RREB1, RP11-216M21.1, CSPG4P12, GARRE1, CARINH, EMILIN1, ECHDC2, BBS5, BRD7P4, NPIPB4, ANKRD44, WTIP, ITGA5, ADGRA2, HIF3A, TSSC2, ANK2, POLR2J3, CARD8, IGFBP5, FRMD4A, IQCN, PHF21B, GTF2IRD2B, EXD3,
CPED1, EVC, MAP1A, TSC22D2, STAG3, C15orf40, C2CD3, KCNMB1, TACC2, TNRC6B, ACCS, VSTM4, ANO7, CUX2, ACOT11, MAML2, SLC22A20P, PARD3B, ZNF516, FBN1, DIP2C-AS1, SNED1, SELE, ZSCAN18, CEP68,
NFKBIZ, FOXF1, ACAP1, TCF4, FNBP1, REV3L, PIGL, WFDC1, SLC25A27, TRIM56, ZBTB4, ZNF532, KANK2, SMG1P7, COL16A1, RUNX1T1, TRAPPC12, CRACR2A, PHYKPL, APOLD1, RBMS3, MECP2, ITGA9, LPP, PLPP3,
SAMD4B, TEP1, NFATC1, GTPBP1, AF111168.1, EFCAB12, RP11-437B10.1, RP11-631M6.3, TSHZ2, NDEL1, FBXO32, MLYCD, RP11-192H23.4, SPDYE16, RORA, COL15A1, ZNF483, TIMP3, RILPL2, AL136097.1, GSN, MAGI2, ITGA7, MAPK10, ZNF277,
TRIB1, CHRDL1, SPACA6, SPRY1, SPATA31G1, KDM5D, LRP1, SRF, APOL4, WDR27, FBLN1, PCDH10, RBFOX3, FGFR1, HSPB6, IGF1, MZF1, ITGA8, PRKCB, ZNF655, ZNF841, UBAP1L, ESR1, KANK1, IRGQ,
MMP19, FMNL3, SYNE3, CYTH1, GALNT17, SULF1, AC073333.1, KIF13B, DMWD, MKRN5P, CREBBP, AC017081.1, AC017081.3, SCUBE3, PHLDB3, MLLT6, TSHZ3, FAM120B, ACSF3, ADAMTSL4, SLMAP, ZNF333, ZBTB20, CHST12, PLIN4

Transcription factor: KLF2 (KLF transcription factor 2)
